Organism: Mus musculus
Source: miEAA, miRBase Seed family mature

microRNAs (1):
mmu-miR-365-3p

microRNA set: AAUGCCC
